GO term: thioredoxin-disulfide reductase (NADPH) activity
Species: Macaca mulatta
Database: Gene Ontology annotations
Description: Catalysis of the reaction: thioredoxin-dithiol + NADP+ = thioredoxin-disulfide + H+ + NADPH.
Identifier: GO:0004791
Synonyms: NADPH:oxidized thioredoxin oxidoreductase activity; thioredoxin reductase (NADPH) activity; thioredoxin-disulfide reductase (NADP) activity
Parent terms: is a antioxidant activity; is a protein-disulfide reductase [NAD(P)H] activity
Aspect: molecular function
Evidence codes: IBA biological aspect of ancestor; IEA electronic annotation

Genes annotated directly (5):
- TXNRD2 (thioredoxin reductase 2): enables, IEA; IBA
- SELENOT (selenoprotein T): enables, IBA; IEA
- NXN (nucleoredoxin): enables, IBA; IEA
- TXNRD3 (thioredoxin reductase 3): enables, IEA
- TXNRD1 (thioredoxin reductase 1): enables, IBA; IEA
